Gene set: hsa-miR-645
Species: Homo sapiens
Database: Enrichr library TargetScan microRNA 2017
Set type: predicted targets of a microRNA
Resource: http://www.targetscan.org/

Genes (1739):
RUFY3, CEP85, SH3BP2, MLXIP, IP6K1, SEC24C, EMP2, EXOC7, NTS, NCMAP, MAOA, PLAG1, CYLD, ANKRD27, CDK6, PTDSS1, PAG1, STRN, KCNMA1, TENT4B, DGKE, UPF1, TMEM242, CDH26, SRGAP1,
IKZF1, TIGAR, ZSCAN20, SOCS4, GTF2H5, UGT2A1, MPPED1, ITSN1, BSDC1, TRIM11, DRC4, PEX13, SLC35A4, KCTD7, SPOPL, ARHGDIB, PYCR3, NANOG, TNFRSF8, TDP1, GRSF1, SPATA8, JMY, JRK, PPFIA1,
TNPO2, MED9, EML3, GGT6, GNAO1, DPYSL2, ZFP41, AMBRA1, PRR29, F9, EIF4B, TMEM25, CD2AP, FAXC, TMCC3, FCGR1A, ERCC4, PDE7A, RNF103-CHMP3, SSR2, DRP2, SRC, MAPKAPK3, DDB1, BMP1,
NPAT, PPIF, GNB4, PGAP6, HIP1, SETX, TUB, ATP11C, ZNF667, CAMK2G, OCRL, CHURC1, UBFD1, MAP3K2, ZBTB46, DBT, PARM1, GCA, REEP2, ACTR1A, LRRC58, DNAJC16, FOXD4L6, RAX, RMDN3,
VAPB, SYPL2, TMED9, SDR9C7, NXPE3, LBH, POU6F1, LHFPL2, SPTB, DTX4, STX16, FOXI1, LHFPL3, ZSWIM6, SCMH1, ATAT1, SGTB, TAL1, ACTMAP, SKAP1, ABHD11, DCX, CHM, NFE2L1, CRACR2B,
ZNF710, TBC1D14, RPAP3, AQP11, AMPD2, ANTXR2, LRRTM3, SOST, ZNF783, PHC2, ORC2, DBX2, FANCF, KCTD16, CES3, C17orf100, ENTPD5, SMC4, EPHA8, ATXN3, GDF11, KIF24, PHF8, ZNF250, RBM3,
PMAIP1, PGR, SLC25A34, NMT1, RAB12, CD34, MEAF6, CCNG2, HIPK3, TMPRSS13, NATD1, ABTB2, CYBB, ZNF449, PCGF5, LHX4, ISX, SV2B, STEAP4, MIP, VANGL2, GABRG2, RASL12, MEIOC, KRT82,
CLEC5A, FEM1C, POLR3H, CENPN, CDRT4, ACVR1B, KLF12, C22orf23, NDUFV3, SUFU, DAND5, POPDC1, ITGA2, ZFP91, PIKFYVE, TLK2, ATP2C1, RHOV, SBK1, SPIN3, BRWD1, ZBTB1, SLC5A8, ITPRIPL2, CLIC2,
NDST1, ST6GALNAC3, POLK, AP3S2, FKTN, KIAA0408, BKGD, CRTAP, BFAR, STEAP3, BMPR2, PARP14, HDGF, CHD2, MRFAP1, MR1, DCTN5, APLP2, AP5S1, SEMA3A, GIPC1, TNRC18, CCDC142, CDCA5, CLEC7A,
FOSB, KCNK10, LRP4, BCR, PCYOX1, PLCB2, THRSP, SLC2A13, RNF40, PAFAH2, INKA2, PARP16, INPP5A, GPR158, ANKRD6, CD1C, SAMD8, TMEM230, LCE1B, CYB5D1, PLPP5, KLHDC10, AMZ1, PBRM1, RORC,
ANK1, KCNK3, APOBEC2, DAPP1, MBNL3, CDIP1, PLEKHH2, SCNN1D, TOX4, SYNGR1, PARD3B, FOXE1, SMAD2, KBTBD13, PEA15, FAM241A, SOX11, TNFRSF1B, PRKRIP1, BAK1, BEND4, RNMT, MIB1, NUP62, TCF21,
AGFG2, SLC24A2, VWA3A, TBC1D9, BICDL1, BCL2L15, FAHD2B, RELL1, PSEN1, SPZ1, TP73, SLC24A4, RBBP4, PRDX2, LIMK2, VCF2, ZSCAN12, APLNR, TMEM86A, SAMD7, SLC11A2, AAK1, NAV2, ITGB1BP1, SLC35F6,
TBX2, RAD50, UGT2A3, DYNLT5, MAVS, RTN4RL1, MTMR7, DLC1, CPA6, E2F6, SGK3, VAMP2, METTL16, CD4, KBTBD11, TTC39C, SCN7A, ZNF320, RAB9B, CNOT4, PRIMA1, EFNA3, URB1, CCDC85C, IL12B,
RBFOX1, RNF224, CD109, RAB11FIP2, SYT2, ZIC4, REEP3, OPA3, ZWINT, TSKU, KDSR, HBEGF, SFXN5, PXT1, CTAGE1, SLC1A3, NFYA, HS6ST3, ARL5B, PRDM15, SNPH, MB21D2, IDH1, BRPF1, TMEM151B,
RBM15B, ZFPL1, ZNF365, GRHL2, PDE4D, WWC2, PER1, ALG9, CNST, FBXW8, SH3GLB1, MTR, NUP160, LCE1A, SLC26A9, GAST, ZNF678, COL4A4, ALG1, ZNF81, SLFN5, GTF3C4, UROC1, MITF, DACT3,
CHIC1, MAP3K13, GLIPR2, KLHL12, NCAPH2, RBM47, POTEM, AGFG1, RILPL1, PCDH11Y, PRKCA, STK32C, SOBP, IL17REL, SUPT16H, RASL11A, FCGR2B, ANKRD42, KCNAB2, YPEL2, TAF1, HDLBP, ADCY5, MTSS2, VAMP7,
LAMTOR3, NR3C1, KMT5A, FOXD4L3, LPGAT1, KLHDC7A, CMPK2, FNDC3B, MAGIX, SEC14L5, BCLAF1, SPTLC2, NAGA, PPIE, IGFBP5, ZFAND3, MAPK10, LIN7C, TKTL1, SRCIN1, LRRC8B, VOPP1, MYH15, NDUFS1, SH3PXD2B,
UTP25, DVL3, FZD4, MAPK9, AFG2A, ZBTB38, DNAI4, PDZD2, LEMD1, CCSER1, NOC2L, LRRC27, ULK4, SMARCA1, RPTOR, KCNE4, CNKSR2, TRPM1, HNMT, PCDH19, PLEKHG1, IGF1, ACE, TIPE2, PTCHD1,
UBL4B, EFS, SLC46A1, TXNL4B, WNK1, CWF19L1, PTP4A1, NSD2, SETD4, FOXD4L1, GAPT, FBXO32, MMP20, XPNPEP2, EFR3A, TAFAZZIN, RANBP10, MARCHF3, EPB41, DNAH12, SORCS1, GRB10, IPCEF1, SF3B3, EIF4E1B,
MICU2, SNX21, CLDN9, SPPL2B, IPMK, HIGD1A, PHYHIPL, SMG5, TSPYL1, PDK3, CACNA1B, ABCB8, PDIA3, ZBTB4, NSL1, C10orf95, RAB3GAP2, GFRA3, ZFAND1, CCL5, PLEKHM1, PAFAH1B2, TFF3, SLC25A41, RTL8A,
SLC26A4, PFKFB3, THEM6, TET3, MKLN1, TMC7, NEK6, EME1, MRGPRF, QRSL1, EIF5AL1, TMEM47, PELI2, CAB39L, FTSJ3, SACK1A, NOTCH2NLA, PPP2R3A, BLOC1S5, PCGF2, ABO, PPARGC1B, ARGFX, PPP3CB, TMX3,
NCOA5, SLITRK1, CDKN2D, NSRP1, GPRASP1, SLC39A9, SLC36A4, NSUN4, SOX30, TRIM44, CLEC12B, IPO9, ATRN, PLA2G12A, C19orf47, TEAD3, APCDD1, PKNOX1, OSGIN1, PYM1, MMP24, PSG1, EGLN3, FFAR2, PTCD3,
NKX3-1, PGBDF, RUSC1, TMIE, KIAA1210, MMP2, SEC22A, XPO1, IQCJ, PTPN14, SH3PXD2A, HOGA1, ABCF1, INPP4B, ZNF22-AS1, PEDS1, KCNJ10, ADAMTS2, KIF21B, BIN3, VPS8, KAT6A, ELOVL2, ZFP90, TMEM64,
PPARA, RAPGEFL1, PDGFC, UGT2A2, MOB3C, CELF3, ZC3H7B, NDRG1, KLLN, GALNT6, ADD2, SOX7, C11orf16, ZNF841, AKAP13, CYB5R5, ZBTB8B, KLHL13, FBXL9P, MAPDA, GXYLT1, GFOD1, TXLNG, EDA, ST14,
PTGS1, NOTCH2, STYK1, ADD1, ABLIM1, PPA2, GLYCTK, SPECC1, AMMECR1, FILIP1, COMMD6, ATP6V0D2, NRL, FRAT1, MLX, TANGO6, TEX14, AGMAT, GADD45G, KANK2, PEAR1, EFNA1, KDM5C, MATCAP1, SYNGR3,
BBS12, INPP5B, CD59, SMC1A, FRMD5, BEST3, ASIC1, FAM120C, DLX3, DEDD, XIAP, TNRC6B, MXD3, CFTR, C20orf173, CPLX2, NRIP3, NOL6, HSF5, CD177, RASGRP4, ZEB2, PODXL, NUDCD3, PRKCB,
BMP7, CNDP2, NEBL, ADCY9, STS, MTMR11, ARHGAP10, SUSD6, ZDHHC3, ZNF442, EDC3, SETBP1, SLC4A8, MTDH, PRDM16, VPS13B, MAP7, PIGA, CENPO, PABIR2, MAN2A2, IL33, DIPK2B, PAICS, DKC1,
CYP4F3, TBC1D28, GPIHBP1, NAA40, CTDSP2, CLDN8, ZNF425, CDS2, LIMD1, TVP23C, ABHD17C, SDHC, ACSL6, RDH8, PAGR1, DPY19L3, DSC2, RPP30, NCKAP1, TCAF1, ACVR2A, SMAD3, MEFV, CCPG1, STAU2,
PLA2G2D, PGAP1, VPS26B, FLYWCH1, PRPF38B, PIM2, PEAK1, SPATA2, NDST3, USB1, MYORG, ZNF483, CPPED1, TIRAP, HADHA, CRB2, WSCD1, CLN8, MGAT1, DCAF11, CTU1, CHRNA4, MRAP, PLAC4, AMD1,
SPSB2, ZNF319, PDK2, APC, SHISA5, GJA9, PATJ, PRKAA1, CHRNB2, LPP, PRMT8, ABITRAM, KDM7A, CXCL12, GNPDA1, UMPS, TRERF1, RNF125, GPR132, COX6B2, APOOL, ELOA, COQ5, ME1, PSD3,
DUS2, NWD2, EPM2A, SLC15A2, ST3GAL4, DOK6, SLITRK2, PPM1E, MCM4, SIX4, SGSH, ATRX, AMER1, SLC12A8, LHFPL1, PRICKLE2, ASAP1, PTBP1, PRC1, FAT3, CFAP57, UHMK1, KRTAP5-8, CELSR1, TRAPPC10,
CLDN12, FBLIM1, C12orf76, PLXNA4, RAMP1, BCAS1, PARVA, CDHR3, CNNM4, KCNK2, ARFGEF2, VPS45, MEMO1, NOX5, SGCD, ARNT2, PIF1, RNF138, TSPAN11, MTMR4, ZNF468, SDC2, STX12, PSD, ZNF324,
MEN1, DNASE1L1, INPP4A, PHF21B, SBNO1, GEMIN8, SLC9A8, LINC02693, KLRG2, DNAH8, MBNL2, CLN6, QKI, XK, PRELP, RPS23, RASSF7, PBX1, PPP1CB, BCAP29, MAP1B, PFKFB2, TBC1D30, UBA2, DUSP16,
TTC9, SHC1, ATP8B2, GCM1, NLRP1, CSRNP2, FAM53B, SS18L1, SYNPO, ZC3H6, AMER3, SHCBP1, MARCHF2, CTSO, SNX20, RNASE13, MBD2, TRPA1, SEC14L3, RAB10, ARMC8, SHD, TMEM204, GABRA4, HOXB9,
MCL1, SSR1, ZMPSTE24, B4GALT4, PTCH2, TMOD2, KLHDC2, BACH1, SPRY3, ADARB1, RPH3A, INTS4, YWHAB, PRCD, SERINC5, PPP1R15B, GJC1, ZNF417, NUAK2, TPM2, SPAG1, NIPA1, C1orf116, PGM2L1, FIGNL2,
TMEM63C, SEPTIN6, SRF, KIF3C, SLC25A1, METTL13, TMEM132B, TAF7L, RALGPS1, KRT33B, RIMS4, UCK1, AKAP12, ICA1L, SPART, MON2, CCNC, FBXL12, MFAP3, MAPKBP1, OLFML2A, TMOD3, GPATCH4, SH2D6, SART1,
SEPTIN3, CDKN1A, SWAP70, HADH, SEPTIN4, ADAMTSL3, TRAM2, EFNA5, NRGN, HAUS6, REM2, TMED5, BIRC5, LPIN2, MSR1, ADCYAP1R1, IGFBP1, SYT11, HECTD3, ZNF275, SAMD12, SCN3B, GABPA, TAS2R16, FBLN1,
PLEKHA6, WBP2NL, USP13, ZNF200, KLHL4, PTPRF, FSTL4, GALNT10, ST6GALNAC5, ATP6V1E1, CNRIP1, STMN4, RAB6B, ZNF154, MBD4, TRIL, ALDH3A2, SHOX2, OR11A1, ADAMTS5, GPR26, TMEM201, FN1, SLC12A3, WASF2,
TNS3, SSR3, DCAF16, MCTP2, PHF24, ALDH1L2, RUNX1T1, DENND4B, CSF2RB, FNDC3A, B3GNT5, SLC4A4, SLC7A11, RNF8, SC5D, CLSTN2, BMPR1B, TMEM151A, PAIP2B, NLN, DDIT4L, CDKN2B, MLKL, LIX1, CRLF1,
NTRK2, BRIP1, CIB2, FHDC1, PDCD2, STK10, FZD5, ZYG11B, SNX1, ADGRA2, CREM, TSPEAR, PHF20L1, DNAH9, CDX1, PCDH11X, DCAF7, TFAP2B, SPATA13, GLDN, VHLL, ZNF519, USP45, CCDC50, SLC16A6,
KCNJ11, GK5, ABHD5, HSPA9, SLC20A2, BCL11A, PMEPA1, KIAA0513, RRP7A, CELF1, KNSTRN, KLHDC7B, ANO6, USP7, TEN1, TRAF4, FBXO45, CPM, SFMBT2, CD96, SDK1, SRGAP3, MTMR10, KCNN1, TPR,
C10orf88, KBTBD8, CUL3, KLK3, SLC5A12, ZNF587, ALOXE3, KLRG1, HUS1, GOLGA7B, WDFY1, GYPB, FBXL13, ADAM11, SIGLEC8, RDM1, TSPAN18, LYRM7, CYREN, ADH6, NEK9, ABR, MTCL3, HACD4, TMPRSS11BNL,
KIAA0319, TMEM245, ZNF697, PMPCB, DMC1, PNMA8A, HPS4, S100B, MMS19, PLAC8, PRAF2, NAV1, YPEL5, EYA3, SLC8A1, SLAIN2, TSPAN15, NF1, TNFSF10, ARMCX3, SLC60A2, NAA50, SULT6B1, COL12A1, MBTD1,
KCTD9, SMCO3, TNFSF15, DNAAF3, LDAH, B3GALNT1, C1orf52, GALNS, TRAPPC6B, CEP68, CABP7, SLC8A2, HYAL3, UCP2, POU2F1, ELOVL1, KLHL23, KRT80, CYP27C1, SMIM8, PNPLA4, CNTNAP2, CAPNS1, OR51E1, NOL8,
CTNS, SEZ6L, LRRC75A, MYO1E, LMNB2, SPINT1, IQCE, NCEH1, LIPG, COL21A1, HECA, INTS6, UNC45B, EHF, GPR155, PRKAG1, CHMP5, GSPT1, TMEM215, KCTD15, TCF7, FCSK, MKRN2, DARS1, TIMELESS,
TRH, TIMP2, DCDC1, RASGRP1, TRIM62, DIXDC1, ERLIN2, MIGA1, PORCN, PLEK, RALGPS2, CTDNEP1, TSPYL6, KANSL3, SEMA3F, SPRYD7, OAZ2, BCL2L11, SLC75A1, XKR8, PSMB2, PRMT6, TRAF1, CENPB, H2AJ,
SUGP2, SYK, SLC2A11, SCAF11, SAP30L, PDE11A, BIN1, APOA5, LRATD2, ALDH8A1, MED22, POC1B-GALNT4, AFF1, BCAT1, ANKS6, SDK2, IQCK, STK35, TBKBP1, MECR, SOX14, NAT16, LCE1C, CTC1, C1orf226,
IL1B, GCNT1, CYP4F2, STARD4, SLA2, HOXA10, TTC7A, THSD4, VPS37D, TCEANC2, RCBTB1, CALCRL, ACAD10, GAB2, SLC2A12, CRX, RNF38, ENAM, CCDC97, SALL2, IVD, AKAP19, CBX5, SF3A3, OPHN1,
CLASP1, PLEKHH1, EMX1, HLA-DPB1, PER2, ZNF106, LRPAP1, CEP19, CDK13, KLHL40, COX15, CRKL, ZNF74, GRIK3, FCRLB, SNF8, C18orf54, SLC35H1, MS4A2, REST, HECTD4, TGM2, KAZN, TVP23C-CDRT4, VASH2,
WDR72, RNF24, GPRC5A, MEF2A, SNX30, STING1, SNHG28, SFTPA1, TYW5, GALNT4, CYP1A1, RASD2, NEB, HOXC11, STK40, DENND3, CHST11, ARL17A, MYBL1, PDE12, TBC1D22A, ERP44, SEPTIN5, USF3, PHKG2,
PSAPL1, NPAP1, CEBPE, NDUFA10, XPNPEP3, PMP2, FNBP1, TRPM7, CEND1, SPTBN5, ADAMTS18, NANP, PADI1, TMC4, HELZ, ITGA3, SCUBE2, DYRK2, CDK19, ZDHHC22, IPO7, SNED1, FOXD4, ZNF662, CABLES1,
PACS1, GINS1, ARSD, PPIA, LRRC23, MSTN, ATM, PPCDC, VGLL3, FAIM2, FAHD2A, ABT1, TMEM119, DROSHA, UBAP1, MYLK3, LRP1B, ZNF510, DCAF10, PDE4C, CELF6, SLC25A43, CTIF, C1QC, LASP1,
RIC8B, RTN2, CAMK2B, WDR35, RIT1, CALN1, WDR83OS, ZNF747, COL17A1, AGL, SGCA, SIRT5, DRD2, TMED7, SULF1, UBE2QL1, PAPPA, SAP18, FKBP4, TMEM144, CCDC186, PRKX, CD247, TMEM167A, GPD1L,
VMA22, HYCC2, QSOX1, RAMP3, PPT2, UGGT1, VPS39, GUCD1, IL36B, SLC22A23, PDCD1, NKIRAS2, SLC1A2, GRINA, HCN3, CA5B, HGF, RTL10, B3GALNT2, TBC1D20, NAIF1, PTPRO, IL13, ZNF664, H2AZ2,
MEF2C, LRP6, C14orf119, KLB, ZNF544, MRAS, GDPD5, GRID1, TPP1, FGF2, ILDR2, SERPINB9, VASH1, DNMT3B, KIAA1671, C1QL2, PLAU, CHMP3, RNF17, TMEM170B, VIPAS39, CLIP2, BAIAP2L1, SERHL2, PTPRT,
STAT5B, ARID3B, CREB1, KLK2, TK2, C1QTNF7, GOLM1, RAB11FIP4, LINC02694, CCDC66, ALS2, SARDH, PDK1, COX20, ORAI2, VAV2, HAUS2, MALT1, C1orf21, BPNT1, ATG4A, FLT1, TACC1, TMEM268, FSHB,
KMT2A, PRR9, MED29, MPZL1, AWAT2, ICMT, STAMBP, SYNGR2, AGPAT4, PPP3R2, ZBED1, TMEM267, FAM131A, QNG1, EPHA7, SETDB2, SMYD4, SLC9A9, GNG7, PRMT2IP, ALPK3, TAOK1, ENTPD7, TAF8, SLC13A3,
MYADM, ABCA1, CALU, ZBTB41, IL4R, A1CF, ENKUR, WNK2, TCF12, ZNF24, CYP20A1, SERP1, MYEOV, DACH1, KLHL22, RTL4, NCALD, TAS1R1, CYRIA, UMODL1, PADI2, BAG1, RASSF2, RABL3, SYNJ2,
ELMO2, SPCS2, TNIP2, PUM1, ARMC5, SEPHS1, QRFPR, TSHR, USP54, CTTNBP2NL, PXN, FAM169A, RAB15, TNKS, C8orf44-SGK3, RBAK, CRTAC1, SNX19, DNAJA4, SLC25A18, TMEM45B, IFIT2, ATG16L1, UBR7, DR1,
ALDH7A1, ST8SIA2, RPL3L, SKP1, RABIF, AKR7A2, FBXO24, RNF169, TRDMT1, IQSEC3, GLUL, CCDC87, SLC35E2A, TBX4, ZDHHC15, MAT2A, FAM229B, NGFR, RAD51B, AIRIM, SHISA2, IL36G, HPSE2, FBXL22, PPP2R3C,
MCFD2, SP7, SPATS2L, MLEC, IGSF9B, TRPV3, STK16, TNK1, EIF4E3, AGPAT5, CBFA2T2, PAX3, NPLOC4, MACF1, MAP3K4, CNTN4, TTPAL, SPANXN1, DGKB, GLIS3, BHLHE22, TMEM154, RIMS3, PAFAH1B1, C8orf82,
NBR1, NMUR1, TMEM248, LTA, MDM2, TGFBR2, C1orf159, GYPE, FEV, OPCML, MAPT, IRF2BP2, DCP2, PPP1R3B, PRMT3, WWC1, POLR1F, AFF2, TP53INP2, ZDHHC11, FOXRED2, TAF9B, LAMP3, DNAJC18, ARHGEF37,
FRK, ZBTB47, ZNF264, KCNK16, HEMK2, SH3TC2, PMM2, ALDOB, MYCBP2, APBA1, ITCH, SDHAF1, COMMD2, CORO2A, PTPN11, FREM2, DNAL1, ACVRL1, POU4F3, CREB5, CRTC3, SLC6A2, VPS13C, GPR65, SLC5A3,
ODR4, NEDD4, PPM1D, ZNF776, AADACL3, CAPN5, APLP1, ADCY2, SARM1, CDA, FA2H, PHB1, RRM2B, CC2D2A, CCBE1, CYB561D2, SLC6A17, TMTC1, G6PC2, ZBTB34, DSTYK, AMMECR1L, IRF6, DUXA, AIF1L,
NFIA, CPLANE1, CUL2, PRSS45P, ONECUT2, ALAD, BRK1, PKDCC, MIER3, CGGBP1, TTC23, WNT4, EDN3, MTMR9, VMAC, UBE2F, CTNNBIP1, COQ9, NCOA6, ENG, GIMAP8, MGAT5B, DYRK1A, IDH3B, PNMA2,
CFAP418, UQCC3, PRR18, DPY19L1, ZNF35, WDR76, SFXN3, HECW1, UBR5, ENTREP2, SRGAP2, INA, MEP1A, ABCF2, KCTD10, IQCN, PDLIM2, UQCRB, DENND5B, SLC16A14, MLLT6, WDR26, EEIG1, DCDC2, MATCAP2,
MGST3, DTX3L, NKD1, EEIG2, CBL, MSN, KCNK6, VAV3, GPD1, CASP10, FGF11, PEG10, FAXDC2, PLEKHA2, ACAP2, TSPAN9, FMN1, PEX19, MAZ, EPG5, RFLNA, NECTIN4, HES2, ZBTB44, PRR27,
CT62, MCEMP1, KDM6A, SRD5A3, FSTL1, SMO, CD99L2, MGAT3, SQSTM1, FBXW2, GAB1, GEM, TUFM, ADCY1, PRKD3, HYAL4, C2CD2, CDK1, IMPG2, INHBB, TXNRD3, MRGBP, SLC25A53, NACC2, ZNF521,
ANKIB1, ZBTB33, SCUBE3, GATA4, TSC1, HLA-DOA, SYNJ2BP, HCFC1, SEPTIN14, DCLRE1B, PRRG4, ARPIN-AP3S2, PECAM1, OTX2, PLA2G15, ALDH1A2, RAB22A, FARP2, BLK, ZNF696, PHYHD1, PPTC7, RBBP5, C6orf132, MYO3B,
HYCC1, PRKACB, IBA57, PLIN4, APPBP2, CCNYL1, GAS7, PLPBP, FAM169BP, SCD, PDE4DIP, PIK3R5, PDP2, FUT9
